Organism: Danio rerio
Source: Gene Ontology annotations
Aspect: molecular function
Evidence codes: IBA biological aspect of ancestor; IEA electronic annotation; IMP mutant phenotype

Genes annotated directly (1):
- pnpo: enables, IMP (part of glycine biosynthetic process) PMID:31759955; IMP (part of GABA biosynthetic process) PMID:31759955; IMP (part of swimming behavior) PMID:31759955; IMP (part of pyridoxal biosynthetic process) PMID:31759955; 3 more

GO term: pyridoxamine phosphate oxidase activity
Catalysis of the reaction: pyridoxamine 5'-phosphate + H2O + O2 = pyridoxal 5'-phosphate + NH4+ + H2O2. This activity can also oxidize pyridoxine 5'-phosphate to pyridoxal 5'-phosphate + H2O2.
Identifier: GO:0004733
Parent terms: is a oxidoreductase activity, acting on the CH-NH2 group of donors, oxygen as acceptor
